FOXO4-P53 interaction (FOXO4-P53 PPI)
Therapeutic Target Database, preclinical target

Gene: FOXO4-TP53

Drugs by highest clinical status
Preclinical: FOXO4-DRI
